Organism: Rattus norvegicus
Source: miEAA, MNDR mature

microRNAs (26):
rno-let-7c-5p, rno-let-7f-5p, rno-miR-10a-5p, rno-miR-139-5p, rno-miR-142-3p, rno-miR-142-5p, rno-miR-144-3p, rno-miR-199a-3p, rno-miR-199a-5p, rno-miR-20b-5p, rno-miR-291a-3p, rno-miR-294, rno-miR-300-3p, rno-miR-300-5p, rno-miR-324-5p, rno-miR-335, rno-miR-339-5p, rno-miR-347, rno-miR-350, rno-miR-352, rno-miR-369-3p, rno-miR-378a-3p, rno-miR-431, rno-miR-495, rno-miR-665,
rno-miR-674-3p

microRNA set: Periventricular leukomalacia
